Organism: Homo sapiens
Source: GenCC gene-disease validity submissions

Genes (1):
- RD3 (RD3 regulator of GUCY2D): moderate (autosomal recessive, Ambry Genetics); strong (autosomal recessive, Labcorp Genetics (formerly Invitae)) PMID:22531706 PMID:23308101; definitive (autosomal recessive, G2P) PMID:17186464 PMID:22531706; strong (autosomal recessive, PanelApp Australia) PMID:17186464 PMID:22531706

Disease: Leber congenital amaurosis 12
Identifier: MONDO:0012525
